iModulon: torR iModulon
Species: Salmonella enterica Typhimurium LT2
Database: iModulonDB, dataset core
Regulator: torR
Category: Uncharacterized
Overlap with the known regulon: precision 60%, recall 100%
Method: independent component analysis of an RNA expression compendium
Expression variance explained: 0.12%

Member genes:
- torD (STM3821): cytoplasmic chaperone which interacts with TorA [Post-translational modification, protein turnover,and chaperones]
- torA (STM3822): trimethylamine N-oxide reductase subunit [Energy production and conversion]
- torC (STM3823): trimethylamine N-oxide reductase [Energy production and conversion]
